Organism: Mus musculus
Source: DIANA-TarBase v9

Targets supported by HITS-CLIP (59):
- Dcakd (dephospho-CoA kinase domain containing)
- Smg6 (SMG6 nonsense mediated mRNA decay factor)
- Polr1e (polymerase (RNA) I polypeptide E)
- Samtor (S-adenosylmethionine sensor upstream of mTORC1)
- Trim8 (tripartite motif-containing 8)
- Mrpl13 (mitochondrial ribosomal protein L13)
- Wfs1 (wolframin ER transmembrane glycoprotein)
- Nploc4 (NPL4 homolog, ubiquitin recognition factor)
- Ndufa9 (NADH:ubiquinone oxidoreductase subunit A9)
- Zmat2 (zinc finger, matrin type 2)
- Slc25a13 (solute carrier family 25 (mitochondrial carrier, adenine nucleotide translocator), member 13)
- Cebpzos (CCAAT/enhancer binding protein zeta, opposite strand)
- Parp14 (poly (ADP-ribose) polymerase family, member 14)
- Snx17 (sorting nexin 17)
- Cryab (crystallin, alpha B)
- Synj2 (synaptojanin 2)
- Lrrc8c (leucine rich repeat containing 8 family, member C)
- Cpd (carboxypeptidase D)
- Becn1 (beclin 1, autophagy related)
- Ttn (titin)
- Zfp292 (zinc finger protein 292)
- Capns1 (calpain, small subunit 1)
- Vcl (vinculin)
- Plagl2 (pleiomorphic adenoma gene-like 2)
- Septin7 (septin 7)
- Zfp790 (zinc finger protein 790)
- Ipo5 (importin 5)
- Myo18a (myosin XVIIIA)
- Fundc2 (FUN14 domain containing 2)
- Akirin2 (akirin 2)
- Atrn (attractin)
- Rcn2 (reticulocalbin 2)
- Sh2b3 (SH2B adaptor protein 3)
- Spcs3 (signal peptidase complex subunit 3 homolog (S. cerevisiae))
- Ip6k1 (inositol hexaphosphate kinase 1)
- Usp2 (ubiquitin specific peptidase 2)
- Gatad2b (GATA zinc finger domain containing 2B)
- Cbl (Cbl proto-oncogene)
- Vps13d (vacuolar protein sorting 13D)
- Cops6 (COP9 signalosome subunit 6)
- Lmo7 (LIM domain only 7)
- Tfrc (transferrin receptor)
- Plec (plectin)
- Map3k7 (mitogen-activated protein kinase kinase kinase 7)
- Rnf19a (ring finger protein 19A)
- Smcr8 (Smith-Magenis syndrome chromosome region, candidate 8 homolog (human))
- Ehd4 (EH-domain containing 4)
- Ssh2 (slingshot protein phosphatase 2)
- Atp5f1a (ATP synthase F1 subunit alpha)
- Oxld1 (oxidoreductase like domain containing 1)
- Rph3al (rabphilin 3A-like (without C2 domains))
- Pptc7 (PTC7 protein phosphatase homolog)
- Dmxl2 (Dmx-like 2)
- Ctnnb1 (catenin beta 1)
- Nup214 (nucleoporin 214)
- Pnisr (PNN interacting serine/arginine-rich)
- Ca14 (carbonic anhydrase 14)
- Pdk2 (pyruvate dehydrogenase kinase, isoenzyme 2)
- Elp1 (elongator complex protein 1)

microRNA: mmu-miR-490-3p
